# keratoconus

Organism: Mus musculus
Source: Alliance of Genome Resources disease annotations
Evidence codes: IEA electronic annotation; TAS traceable author statement

A corneal disease characterized by structural changes within the cornea causing it to thin and change, leading to a protruding conical shape.

Associated genes (15):
- Il1a (interleukin 1 alpha): implicated via orthology, IEA based on IL1A (Hsa)
- Cntf (ciliary neurotrophic factor): marker via orthology, IEA based on CNTF (Hsa)
- Kera (keratocan): marker via orthology, IEA based on KERA (Hsa)
- Tuba3b (tubulin, alpha 3B): implicated via orthology, IEA based on TUBA3D (Hsa)
- Vsx1 (visual system homeobox 1): implicated via orthology, IEA based on VSX1 (Hsa)
- Mmp2 (matrix metallopeptidase 2): marker via orthology, IEA based on MMP2 (Hsa)
- Hgf (hepatocyte growth factor): implicated via orthology, IEA based on HGF (Hsa)
- Bdnf (brain derived neurotrophic factor): marker via orthology, IEA based on BDNF (Hsa)
- Pon1 (paraoxonase 1): marker via orthology, IEA based on PON1 (Hsa)
- Ppip5k2 (diphosphoinositol pentakisphosphate kinase 2): implicated, TAS (Ppip5k2<tm1b(EUCOMM)Wtsi>) PMID:38869368; TAS (Ppip5k2<em1Yul>) PMID:38869368; TAS (Ppip5k2<em2Yul>) PMID:38869368
- Fga (fibrinogen alpha chain): marker via orthology, IEA based on FGA (Hsa)
- Il1b (interleukin 1 beta): implicated via orthology, IEA based on IL1B (Hsa)
- Tuba3a (tubulin, alpha 3A): implicated via orthology, IEA based on TUBA3D (Hsa)
- Il1rn (interleukin 1 receptor antagonist): implicated via orthology, IEA based on IL1RN (Hsa)
- Bmp4 (bone morphogenetic protein 4): marker via orthology, IEA based on BMP4 (Hsa)

Shown not to apply (1):
- Vsx1 : not implicated, TAS (Vsx1<tm1Mci>) PMID:14745032; TAS (Vsx1<tm2Mci>) PMID:14745032

Identifier: DOID:10126
Synonyms: conical cornea
Parent terms: is a corneal disease
